Organism: Homo sapiens
Source: miEAA, miRWalk GO mature

microRNAs (6):
hsa-miR-150-5p, hsa-mir-186, hsa-miR-186-5p, hsa-miR-204-5p, hsa-miR-21-5p, hsa-miR-335-5p

microRNA set: GO0032308 positive regulation of prostaglandin secretion
